cystine:glutamate antiporter activity (GO:0015327)
Mus musculus, miEAA, GO Annotations indirect mature

microRNAs (25):
- mmu-miR-124-3p
- mmu-miR-1264-3p
- mmu-miR-181a-5p
- mmu-miR-297b-3p
- mmu-miR-301b-3p
- mmu-miR-30e-5p
- mmu-miR-329-3p
- mmu-miR-340-5p
- mmu-miR-342-3p
- mmu-miR-344d-3p
- mmu-miR-344e-3p
- mmu-miR-362-3p
- mmu-miR-377-3p
- mmu-miR-410-3p
- mmu-miR-425-5p
- mmu-miR-466a-3p
- mmu-miR-466d-3p
- mmu-miR-466e-3p
- mmu-miR-466i-3p
- mmu-miR-466l-3p
- mmu-miR-466n-3p
- mmu-miR-467g
- mmu-miR-511-3p
- mmu-miR-669m-3p
- mmu-miR-760-5p
